TG(20:0/20:3n6/20:2n6)
Homo sapiens, Harmonizome dataset HMDB Metabolites of Enzymes

Link: http://www.hmdb.ca/metabolites/HMDB45958
Set type: metabolite
Association: protein-metabolite associations by manual literature curation
Measurement: association by literature curation

Genes (34):
APOA1, APOA4, APOA5, APOB, APOC3, APOE, CD36, CEL, CES1, CETP, CPT1A, CPT1B, CPT2, DGAT1, DGAT2, LIPA, LIPC, LIPE, LIPF, LIPG, LPL, MGLL, MOGAT1, MOGAT2, MOGAT3,
MTTP, P4HB, PLB1, PNLIP, PNLIPRP1, PNLIPRP2, PNPLA3, PNPLA4, SLC27A1
